long palpebral fissure
Homo sapiens, Harmonizome dataset HPO Gene-Disease Associations

Distance between medial and lateral canthi is more than two standard deviations above the mean for age (objective); or, apparently increased length of the palpebral fissures. (Human Phenotype Ontology, HP_0000637)

Link: http://compbio.charite.de/hpoweb/showterm?id=HP:0000637
Set type: phenotype
Association: gene-phenotype associations by mapping disease genes to disease phenotypes
Measurement: association by data aggregation

Genes (16):
ACTB, ACTG1, ANKRD11, BMP1, BRAF, CLP1, KDM6A, KMT2D, KRAS, MAP2K1, MAP2K2, PIGO, PIGV, PIK3R2, ROR2, WNT5A
